toxin transport (GO:1901998)
Rattus norvegicus, miEAA, GO Annotations indirect mature

microRNAs (4):
rno-miR-140-3p rno-miR-145-5p rno-miR-378a-5p rno-miR-378a-3p
